Gene list: PIP(20:3(5Z,8Z,11Z)/18:1(9Z))
Species: Homo sapiens
Database: Harmonizome dataset HMDB Metabolites of Enzymes
Link: http://www.hmdb.ca/metabolites/HMDB10008
Set type: metabolite
Association: protein-metabolite associations by manual literature curation
Measurement: association by literature curation

Genes (80):
ACAP1 ASAP1 ATP10A ATP10B ATP10D ATP11A ATP11B ATP11C ATP8A1 ATP8A2 ATP8B1 ATP8B2 ATP8B3 ATP8B4 ATP9A CAVIN2 INPP5D INPPL1 PIGA PIGB PIGC PIGF PIGG PIGH PIGL
PIGM PIGN PIGO PIGQ PIGS PIGT PIGU PIGV PIGW PIGX PIGY PIGZ PIK3C3 PIK3CA PIK3CB PIK3CD PIK3CG PIP4P1 PIP4P2 PISD PITPNA PITPNB PITPNC1 PITPNM1 PITPNM2
PITPNM3 PLA1A PLCB1 PLCB2 PLCB3 PLCB4 PLCD1 PLCD3 PLCD4 PLCE1 PLCG1 PLCG2 PLCH1 PLCH2 PLCXD1 PLCXD2 PLCXD3 PLCZ1 PLEKHA8 PLSCR1 PLSCR2 PLSCR3 PLSCR4 PLSCR5 PLTP
PREX1 PTDSS1 PTDSS2 PTEN TPTE2
